D
Caenorhabditis elegans, Alliance of Genome Resources curated wild-type expression

Embryonic founder cell

Identifier: WBbt:0004873
Parent terms: is a somatic blastomere

Genes expressed here (17):
- scc-1 (Sister chromatid cohesion protein 1): (Nematoda Life Stage, immunohistochemistry) PMID:12808038
- sdz-36 (SKN-1 Dependent Zygotic transcript): (Nematoda Life Stage, in situ reporter) PMID:15581881
- sun-1 (Sun domain-containing protein 1): (Nematoda Life Stage, immunohistochemistry) PMID:15100407
- pal-1 (Homeobox protein pal-1): (Nematoda Life Stage, immunohistochemistry) PMID:8861906
- spn-4 (RRM domain-containing protein): (Nematoda Life Stage, RNA in situ) PMID:12702662
- gpa-16 (Guanine nucleotide-binding protein alpha-16 subunit): (Nematoda Life Stage, RNA in situ) PMID:12702662
- inx-3 (Innexin-3): (Nematoda Life Stage, immunohistochemistry) PMID:12679112
- mes-3 (Polycomb protein mes-3): (Nematoda Life Stage, immunohistochemistry) PMID:11729149
- mrg-1 (Mortality factor related protein 1): (Nematoda Life Stage, immunohistochemistry) PMID:17215300
- plp-1 (Transcriptional activator plp-1): (Nematoda Life Stage, immunohistochemistry) PMID:19084000
- mex-1 (C3H1-type domain-containing protein): (Nematoda Life Stage, RNA in situ) PMID:9043088
- gld-1 (Female germline-specific tumor suppressor gld-1): (Nematoda Life Stage, immunohistochemistry) PMID:8948583
- sdz-4 (F-box domain-containing protein): (Nematoda Life Stage, in situ reporter) PMID:15581881
- pkc-3 (Protein kinase C-like 3): (24-cell embryo Ce, expression assay) PMID:32005655
- sdz-33 (F-box associated domain-containing protein sdz-33): (Nematoda Life Stage, in situ reporter) PMID:15581881
- fkh-2 (Forkhead box protein fkh-2): (Nematoda Life Stage, in situ reporter) PMID:11044397
- unc-40 (Netrin receptor unc-40): (Nematoda Life Stage, in situ reporter) PMID:8861903
